# ASB6 (ankyrin repeat and SOCS box containing 6)

Organism: Homo sapiens
Source: RegNetwork

Targets (1):
SH2B2
